NFIL3 (nuclear factor, interleukin 3 regulated)
Homo sapiens, ChEA3 tissue library, fibroblast

Content: genes co-expressed with the factor in samples of this tissue

Co-expressed genes (300):
IL1R1, KLF9, NR4A3, NR4A1, SERPING1, MAP3K8, PNRC1, BCL6, C1RL, CA12, FOSB, CTD-2540L5.9, CTC-559E9.9, C1R, SOCS3, HSPE1P19, CSRNP1, ATF3, PER1, OSMR, CEBPD, KRT32, CYP7B1, RASD1, SLFN5,
FOS, C1S, JAK1, ELF1, MAN1A1, ZFP36, NDRG1, CEBPB, WBP1L, LYVE1, EGR3, APOL3, PDGFRA, NR4A2, AHR, RP11-477E3.2, RP5-1100E15.4, PLXNC1, ADAMTS2, HLA-E, GEM, KIF26B, GLIS3, JUNB, CHST15,
EGR1, MME, STEAP2, IFI16, NAMPT, C11orf96, CTSO, ARNT, FMOD, ITPRIP, EGFL6, DENND2B, MEDAG, PRRX1, ANTXR1, RP11-146F11.4, IL7, IL9RP4, ACSL1, CREG1, GUCY1A1, CXCL2, CLMP, IRAK3, BNIP3L,
TYMP, KCTD3, ZFP36L1, RP11-546M4.1, GALNT15, DUSP1, NID1, H6PD, CFB, RUNX1, RP11-210K20.6, OPTN, STAT2, CTDSP2, HECA, FAM20A, TIPARP, ZFP36L2, PRR30, EPSTI1, ERAP1, FAM20C, CRISPLD2, RPL7P52, SNX9,
HSD11B1, TCP11L2, HAS1, FAM151A, KDM6B, NCOR1P3, RHOB, GBP2, ANGPTL2, SDK1, PDGFRB, TGFB3, AEBP1, IER3, LUM, PALM2AKAP2, HOXC12, PHC2, UBD, THBS2, ENPEP, SH3PXD2B, ENPP2, SMARCA2, KCTD9,
PRDM2, ZC3H11A, TBC1D5, KIAA1217, HIF1A, AC138969.4, LMCD1, GUCY1B1, VEGFA, ERRFI1, TRIB1, DNM1P34, OR2I1, C3, TNFAIP3, REPS2, STUM, CD109, AADACL4, CEMIP, IGFBP4, RP11-15B24.3, SPON1, ITPRIPL2, C2,
OLFML2B, FOSL2, CXCL12, RP11-95P9.1, ADPRH, GPNMB, CSGALNACT2, RP3-461P17.6, TNFSF10, RBL2, CREBRF, GGT5, PTX3, PTGDR, ABL1, VDR, CLIP3, YPEL2, PPP1R15A, TDO2, APOL6, HNRNPA1P65, COL6A3, SBNO2, LAMA4,
RP11-438L7.3, ZFHX3, JUND, PTGFR, ARRDC3, PDPN, RP11-219G17.6, PCSK1, OSR2, RNF144A, PDZRN3, CIMAP1B, SNTB1, ZNF395, TNS2, TGFBR2, EBF3, TSPAN7, CLDN23, ADM, PARP14, KLF10, EGFR, NBR1, TRANK1,
NID2, SHOX2, SLAMF8, IRF8, FOXF2, RBM22P12, EVC, FMO1, EVL, SPESP1, GBE1, PFKFB3, COL6A2, WIPF1, NFKBIZ, MXRA5, C1GALT1P1, MMP19, CCR7, CYCSP32, FAP, TRIM8, FYCO1, SPSB1, BHLHE40,
GLI3, RP11-63P12.2, SLK, RP11-157L3.9, MARF1, RP11-100G15.12, SOS1, NFKB1, ALDH1L2, TREML3P, CTC-326K19.6, SIK3, PDE4DIP, RSPO3, RNF103, RPS6KA2, DTX3L, LSP1, ZEB2, JUN, LAMB1, AC092628.3, KLHL29, XIRP1, FGF7,
PXK, ISM1, PLEKHM2, BNC2, ERN1, TCIM, SGCE, IL13RA1, GAS1, TMA16P2, SAT1, RIPOR3, PIM1, OLFML1, WASL, ABCA6, ACVRL1, APOL1, LATS2, FOXO3, DUOX2, ZSWIM6, RASSF8, TSC22D3, SERPINF1,
ARHGAP21, COL3A1, PES1P2, CXCL6, FYN, SMCO2, OSBPL9P1, NF1P4, KIRREL1, CH507-42P11.8, FNDC1, PTPN13, RP11-9M16.3, SETX, STXBP5, YBX3, VEGFB, SIK1, COL6A1, SNED1, ECM2, STAT1, SLC39A8, TPCN1, COL6A6
